Organism: Candida dubliniensis CD36
Source: Gene Ontology annotations
Aspect: molecular function
Evidence codes: IEA electronic annotation

Genes annotated directly: enables, IEA (4):
BEM1, CD36_01060, CDC4, SLA1

Further genes annotated to more specific terms (20):
CD36_30650, RHO1, TEM1, HOF1, HHT2, NUF2, HHT21, BZZ1, CD36_26130, CD36_11630, CD36_22530, HTA1, CD36_10560, BLM3, EDC3, CD36_27700, CD36_45230, SEC20, CD36_07070, DDC1

GO term: protein-macromolecule adaptor activity
An adaptor activity that brings together two or more macromolecules in contact, permitting those molecules to function in a coordinated way. The adaptor can bring together two proteins, or a protein and another macromolecule such as a lipid or a nucleic acid.
Identifier: GO:0030674
Synonyms: protein binding, bridging
Parent terms: is a molecular adaptor activity
Child terms with annotated genes: SNAP receptor activity (1); cytoskeletal adaptor activity (3); signaling adaptor activity (6); protein-membrane adaptor activity (2); cargo adaptor activity (2); chromatin-protein adaptor activity (4); kinetochore adaptor activity (2); molecular condensate scaffold activity (1); autophagy cargo adaptor activity (1)
